floor plate rhombomere region
Danio rerio, Alliance of Genome Resources curated wild-type expression

Floor plate that is part of the rhombomeres.

Identifier: ZFA:0001258
Parent terms: is a anatomical entity; is a multi-tissue structure; part of floor plate; part of hindbrain
Child terms with annotated genes: floor plate rhombomere 2 (5); floor plate rhombomere 5 (4); floor plate rhombomere 8 (4); floor plate rhombomere 1 (5); floor plate rhombomere 3 (5); floor plate rhombomere 6 (4); floor plate rhombomere 4 (5); floor plate rhombomere 7 (4)
Aspect: zebrafish anatomy

Genes expressed here (10):
- sulf2a (sulfatase 2a): (Segmentation:14-19 somites, RNA in situ) PMID:20981828
- wnt4 (wingless-type MMTV integration site family, member 4): (Larval:Protruding-mouth, RNA in situ) PMID:26713625; (Hatching:Long-pec, RNA in situ) PMID:26713625
- ntn1a (netrin 1a): (Pharyngula:Prim-15, RNA in situ) PMID:18060804
- dao.2 (D-amino acid oxidase, tandem duplicate 2): (Pharyngula:Prim-15, RNA in situ)
- wnt4b (wingless-type MMTV integration site family, member 4b): (Hatching:Long-pec, RNA in situ) PMID:26713625; (Larval:Protruding-mouth, RNA in situ) PMID:26713625; 1 more
- shha (sonic hedgehog signaling molecule a): (Pharyngula:Prim-5, RNA in situ) PMID:15970334
- ntn1b (netrin 1b): (Segmentation:14-19 somites, RNA in situ) PMID:9152007; (Pharyngula:Prim-5, RNA in situ) PMID:9152007; 1 more
- sulf2b (sulfatase 2b): (Segmentation:14-19 somites, RNA in situ) PMID:20981828
- sulf1 (sulfatase 1): (Segmentation:14-19 somites, RNA in situ) PMID:20981828; (Hatching:Long-pec, RNA in situ) PMID:20981828
- cxcl12b (C-X-C motif chemokine ligand 12b): (Pharyngula:High-pec, RNA in situ) PMID:21429985; (Pharyngula:Prim-15, RNA in situ) PMID:21429985

Further genes annotated to more specific terms (5):
rap1b, fgf8a, sb:cb101, rfx2, nr4a2b
